Organism: Mus musculus
Source: miEAA, miRTarBase mature

microRNAs (4):
mmu-miR-190a-5p, mmu-miR-425-5p, mmu-miR-7b-5p, mmu-miR-340-5p

microRNA set: Dach1
